Organism: Gallus gallus
Source: Gene Ontology annotations
Aspect: molecular function
Evidence codes: IEA electronic annotation

Genes annotated directly (1):
- MINDY2 (MINDY lysine 48 deubiquitinase 2): enables, IEA

GO term: K11-linked polyubiquitin modification-dependent protein binding
Binding to a protein upon poly-ubiquitination formed by linkages between lysine residues at position 11 in the target protein.
Identifier: GO:0071795
Parent terms: is a polyubiquitin modification-dependent protein binding
